Organism: Homo sapiens
Source: DGIdb

Targets (4):
- EGFR (epidermal growth factor receptor): inhibitor; ChEMBL, GuideToPharmacology
- ERBB2 (erb-b2 receptor tyrosine kinase 2): inhibitor; ChEMBL
- ERBB3 (erb-b2 receptor tyrosine kinase 3): inhibitor; ChEMBL
- ERBB4 (erb-b2 receptor tyrosine kinase 4): inhibitor; ChEMBL

Compound: TARLOXOTINIB
